Set: Malignant Head And Neck Neoplasm
Species: Homo sapiens
Database: Harmonizome dataset DisGeNET Gene-Disease Associations
Link: https://www.disgenet.org/browser/0/1/0/C0278996
Set type: disease
Association: gene-disease associations curated from genetic association studies
Measurement: genetic association by data aggregation from genome-wide association and other genetic association studies

Genes (714):
BCL2L11, ACR, IL18, ARID3B, BRAF, ACVRL1, CALCR, RELB, TIMELESS, HSPD1, AKR1A1, PDF, WT1, STAT5A, EIF4G1, KLK3, CCND1, TAS2R5, DICER1, PAIP2, ESS2, CSF2, ITGA6, MELK, CXCL11,
PKN2, EZH2, F2RL3, TLR4, COX8A, P2RX3, GALR2, COL11A2, RHOBTB1, CXCL1, COL18A1, SRC, TYMS, ZNF703, TMC8, NPC1, UGT1A6, RAD51C, CASP9, TCF21, POSTN, XIAP, SERPINB2, AGER, EGF,
CHUK, CYLD, CD34, CSNK2A1, LTBR, TFRC, ING3, EXO1, PKM, PCNA, ERCC2, HAVCR1, CHEK1, IL2RA, NFE2L2, TERT, EPAS1, SLC2A1, ARHGAP24, ROS1, RPS27A, APRT, GPX4, MAGEA1, HLA-A,
MMP14, STAT6, RAD52, TDP2, CEBPA, NOS2, STUB1, PCP2, SHQ1, FANCA, FANCE, SEC14L2, TNF, CYP2E1, ERCC1, ENO1, HAVCR2, FOSB, EPO, UBC, DEK, PAX5, XRCC3, RYR2, ACTB,
LGALS1, TACSTD2, FANCI, SMO, ZEB2, KIF22, HOOK2, P2RX5, WEE1, MYL2, UGT1A7, STAT5B, CDH1, TGFBR1, HMGA2, ANKRD36B, MAGED4B, TET2, YAP1, AGT, ECE1, S100A7, NSD3, FCGR3A, ELAVL2,
ARHGEF7, AXIN2, DSG1, NHS, CHRNA3, CA9, MYOF, COX5A, CRK, IL4, PHEX, MRC1, IL6, APEX1, ENTPD1, CYP2A13, CEACAM6, CDKN1B, POMC, MLH1, PDE5A, GZMB, SMUG1, RHBDF1, DNASE1L1,
ERCC6, IGFBP7, RAD17, MSH6, GSTM3, DHFR, PLAG1, TP63, RNF19A, PDCD4, PECAM1, HSPB3, TMEM97, GPX3, POLDIP2, PIK3CB, CSMD1, CSMD2, GALNS, MDM2, TPI1, DNMT1, GPR4, RAD50, ASAP1,
APOBEC3B, SCD, ADAM23, FOXH1, GGT1, SMARCA2, PDLIM7, MMP9, KMT2C, RPE65, CASP3, ERCC3, DCTN6, GSTT1, INSR, HPGDS, UGT1A1, PCBP4, NOL4, GSK3B, DCDC2, CYP1A1, NPEPPS, GOLIM4, C1GALT1,
FASLG, LTB, IFI27, SERPINA1, TICAM2, FGFR2, MTDH, OGG1, NLRP3, CDK2, EIF4E, IQSEC1, PPIG, TAS2R13, IGF2, GABPA, CRP, MCM7, CTTN, RBL1, ZFP36, MMP17, ALDH1A1, NR1H2, BAP1,
KRT19, ANXA1, ZNF654, KRAS, ING1, P2RY1, CD247, FCGR1A, IGF1, SHMT1, CKAP4, P2RX6, PTPRT, GPX1, IL1B, JUND, TNFSF10, PIK3CA, GCLC, NOTCH1, JUNB, BRCA2, CD40, TP53, FHIT,
NUAK1, NANS, IL10, ARHGEF5, DEFB103A, CNFN, TGFB1, REL, STK11, KISS1, ATP7B, RPS9, RUNX2, S100A4, HOPX, MTHFR, SOX9, MMP2, FCGR2A, RRM1, FOXO3, COPS5, CDKN1A, IQGAP1, TRPM7,
SLC12A9, SOD2, TCHP, SOX2, NAT1, CXCL8, SCO2, HGF, KIF2A, FANCF, RARB, CBFA2T2, CPOX, ALOX15B, ALCAM, TLR8, GGTLC3, TUBE1, PRMT1, P2RY2, TGM3, PPP1R3B, FANCG, NT5E, MAPKAPK2,
ABCB4, ALKBH1, GHRL, BDNF, EPHX1, PROS1, CLOCK, ADAM17, SOCS3, IL4R, TBC1D9, DNAJB7, CYP2C9, GSTM1, FOS, JAG1, HSPA5, BBC3, CDC73, PRKN, MGMT, PTK2, PARP1, CYP2C19, KCNH1,
P2RX7, PSAT1, VEGFA, WRAP53, NOD1, MT-ND4, IL13RA2, PIK3CD, TIMP2, TNFRSF10A, PSMA1, SELP, HSPB1, CYBB, RARS1, ALDH2, USP9X, PTPN13, ADH7, HP, DNMT3B, CYP2D6, RRM2B, PTTG1IP, RASSF1,
SF3B1, CD151, BIRC3, MYD88, AREG, UGCG, POU5F1, NDUFA13, CIB1, XPO1, COMMD3-BMI1, MLC1, HDAC4, HSP90AA1, GRN, JUN, PSMD9, LDHA, SMAD4, PIWIL4, MMP10, ZNRD2, CDKN3, GLB1, BRIP1,
SULT1A1, UVRAG, NBN, PLK3, CDH19, IRS1, MAPK1, IFNG, MUL1, IFNA2, KRT20, NEFL, VHL, UROD, SLCO6A1, BSG, CHRNA5, FGF2, XRCC1, ANO1, OBP2A, FANCD2, HOXD11, EPHA3, IGF1R,
HDAC9, TLR3, AURKB, MDM4, PON1, PPP1R2C, NTRK2, LCN2, IGF2BP2, GSTP1, SLC23A2, PAK2, SMN2, LIN28A, RAB25, PIK3R1, CTCF, TNFRSF4, ACHE, CBLL2, TRIP13, MTOR, PTK2B, PIWIL1, PRMT5,
GRAP2, TNFAIP2, RB1, CD24, SOAT1, HK2, PALB2, PLAU, CDH11, SERPINE1, S100A2, FANCB, TNFRSF9, SKP2, NQO1, MYC, SLC10A1, DDR1, LAMC2, MTMR11, P2RX2, CYP1B1, EIF4EBP1, MIF, CCR7,
MT-CO2, STAT3, DSPP, SPARC, PLAUR, SESN1, GSTM2, CPVL, CYGB, SLC6A2, CTNNB1, MSH2, SEMA4D, NFATC1, FANCM, CXCL14, DSG3, KLK2, TMED7, AHSA1, SDCCAG8, CALR, KNG1, LILRB1, FADD,
NLRP2, SPP1, EGFR, PPP1R3C, NEDD8, SLC6A8, HSPB2, TXN, CYP2B6, ISG20, ACKR3, ROBO1, MAL, FGFR4, DCLK1, TNFRSF1A, AIMP2, SETDB1, DAPK1, TYMP, PIK3R2, XRCC2, EDNRB, PPP1R13B, SLPI,
GNG7, KRT17, GRP, CDK2AP1, ARMC9, SMN1, TNC, FGFR1, XPC, AVP, TIMP3, ING5, CDKN2A, MAGED4, SH3BP4, MMP3, MMP1, ANXA2, MOK, STIM1, VDR, CNP, ALOX5, IGF2R, GUSB,
LTBP3, IKBKB, ZBTB32, WIF1, LIN28B, MAPK8, TTR, CYP2D7, CREBBP, P2RX4, PTGER4, PKD2, STAT1, ITGB1, BAX, PTPRC, FAT1, PDPN, EGR1, IL13, RAD51, TP73, HOXD10, GSTA2, ESM1,
GSTK1, KCNA5, ING4, ADAM12, MRE11, PAWR, MAPK3, RAC1, AURKA, KDR, TSPAN31, TAX1BP1, MMP8, PFN2, ABCB1, HLTF, AR, FOXP1, MFAP1, PAG1, TMED7-TICAM2, MICA, LOX, ADH1B, POU2F1,
BIRC5, TNFRSF10D, TNFRSF10B, RITA1, EPHB1, RECQL5, FGF3, HLA-C, MYL9, ERBB2, PTX3, MYCBPAP, P2RX1, BST2, PTEN, PRAME, SOX11, CD274, CIP2A, IRAK1, ERBB3, BCL2, NAT2, APEH, MCL1,
PER1, MAPK14, DDIT3, DEFB103B, GDNF, PIK3CG, ABCG2, PPP1R1A, KMT2A, ARTN, CXCR4, ELK3, E2F1, BCL2L1, MAP3K13, ST13, SLC5A5, CTSB, ASAH1, MUTYH, XRCC5, HPSE, BIRC2, G3BP1, RASA2,
PTPN11, ITGA3, TET3, ADH1C, SLC6A4, PDCD1, HRAS, COL1A2, SESN2, CASP8, PAEP, ARF6, RUNX3, MMP7, CXCL12, LY6D, CCR5, FANCL, MYBBP1A, LRIG1, CTLA4, TRPC4, RBP4, MAPK12, BMI1,
PTGS2, ZNF395, TERF2, MET, CSF3, GALC, CISH, TGFA, CD44, PPP1R12C, DOK1, MYH9, ZNF331, ALB, RORA, TRIM63, IGFBP5, FJX1, AGRP, IL2, IL17A, RBX1, GAL, CD82, SNX8,
PTHLH, ATM, AKT1, ERCC5, SEC62, MAPK6, BCL10, OR10A4, PTGIS, VHLL, KDM5B, TBPL1, CYP2R1, AXL, MTA3, HSPA4, GDF15, CISD2, PDGFB, RASSF2, EPHA2, KEAP1, HIF1A, EPS8, HLA-DRB4,
CCN2, REG3G, GALR1, REG3A, CCL2, DPYD, SELENBP1, HSP90B1, PDK2, OPN1LW, TWIST1, FANCC, COASY, EXTL3
